Disease: cervical adenocarcinoma
Species: Xenopus tropicalis
Database: Alliance of Genome Resources disease annotations
Description: A cervix carcinoma that derives from epithelial cells of glandular origin.
Identifier: DOID:3702
Synonyms: adenocarcinoma cervix uteri; adenocarcinoma of cervix; adenocarcinoma of the uterine cervix
Parent terms: is a cervix carcinoma; is a adenocarcinoma
Child terms with annotated genes: cervical mucinous adenocarcinoma (1)
Evidence codes: IEA electronic annotation

Associated genes (3):
- LOC100494927 (serine protease inhibitor Kazal-type 1): marker via orthology, IEA based on SPINK1 (Hsa)
- tff3 (trefoil factor 3, gene 1): marker via orthology, IEA based on TFF1 (Hsa)
- tp53 (tumor protein p53): marker via orthology, IEA based on TP53 (Hsa)

Further genes annotated to more specific terms (1):
- stk11 (serine/threonine kinase 11)
